# SMG1

Organism: Homo sapiens
Source: miEAA, NPInter mature

microRNAs (40):
hsa-miR-130b-3p hsa-miR-124-3p hsa-miR-33a-3p hsa-miR-500a-3p hsa-miR-545-3p hsa-miR-760 hsa-miR-329-3p hsa-miR-4311 hsa-miR-146b-3p hsa-miR-2115-3p hsa-miR-539-5p hsa-miR-100-5p hsa-miR-615-3p hsa-miR-212-3p hsa-miR-146a-3p hsa-miR-513a-3p hsa-miR-382-3p hsa-miR-103b hsa-miR-92b-3p hsa-miR-770-5p hsa-miR-142-3p hsa-miR-877-3p hsa-miR-141-3p hsa-miR-744-3p hsa-miR-32-3p
hsa-miR-500b-5p hsa-miR-21-3p hsa-miR-33b-3p hsa-miR-92a-1-5p hsa-miR-874-3p hsa-miR-362-3p hsa-miR-589-3p hsa-miR-374a-3p hsa-miR-361-3p hsa-miR-367-3p hsa-miR-330-3p hsa-miR-363-3p hsa-miR-25-3p hsa-miR-1283 hsa-miR-3125
